# FOSL2 (FOS like 2, AP-1 transcription factor subunit) (part 1 of 3)

Organism: Homo sapiens
Source: UniBind robust binding sites
Method: ChIP-seq peaks with a well-placed motif match, within 1000 bases of a transcription start site; from most of the collection's experiments

Genes with a site, most supported first (6014):
TRAPPC3, MAP7D1, STK40, AL603840.1, AL353651.1, F3, ENSG00000288736, S100A2, LMNA, TAGLN2, DNM3, LOC124900414, RNU5A-8P, AC092803.1, AC092803.4, ENSG00000227925, AL360006.1, AL161640.1, AL160408.4, ENSG00000258082, ENSG00000233117, VIM, RN7SKP241, ENSG00000225652, FANK1-AS1,
LINC02709, AC124276.1, ENSG00000284969, CD59, ALKBH3-AS1, AC087521.3, ENSG00000289259, YAP1, TRIM29, MIR100HG, EPS8, ENSG00000255968, LINC00941, AC008083.2, ENSG00000257906, KRT80, AC011601.1, LOC105369908, PARP4, TEX26-AS2, PRECSIT, ENSG00000290808, ADPRHL1, ENSG00000256221, TRAJ8,
TRAJ7, ENSG00000258503, AL133313.1, AL049839.3, LOC105370777, LOC124903523, RHBDF1, ABCA15P, ENSG00000283421, ADGRG1, ENSG00000260156, LINC01572, BCAR1, GAS7, PMP22, AC005703.2, MAP2K3, AC018521.3, ENSG00000227036, ENSG00000262001, DLGAP1-AS6, GNAL, AP005137.2, ENSG00000289867, ENSG00000267101,
ENSG00000266304, LINC01910, ENSG00000264116, AC005256.1, ATP8B3, CCDC159, YJU2B, EMP3, PTPRH, AC010327.5, AC010327.7, ENSG00000239332, SPRED2, AC017002.6, PAX8, AC068282.2, LYPD1, DHRS9, Y_RNA, AL161937.1, LINC01275, ZNF217, AF124730.1, ENSG00000237945, RUNX1-AS1,
ZNRF3-AS1, MYH9, LOC124905134, VGLL4, TGFBR2, AC099541.1, COL7A1, GBE1, AC079382.2, LINC00880, LINC02015, WDR1, ENSG00000250634, TLR6, RNA5SP160, PRKG2-AS1, SGMS2, LOC101927259, AC078850.2, AGA-DT, ACSL1, LINC01513, ENSG00000248884, AC123595.1, AC123595.2,
LUCAT1, Metazoa_SRP, ENSG00000288758, TGFBI, NDST1, AC091820.2, MIR4645, TGILR, LOC105374971, ENSG00000231881, SCAT8, LAMA2, ENSG00000236591, ENSG00000223485, SUN1, MICALL2, ENSG00000225981, MIR4648, DAGLB, UPP1, RNU6-863P, KPNA7, MUC12-AS1, LINC02577, LINC01392,
MIR3926-1, MIR3926-2, LINC03042, ENSG00000233858, RDH10-AS1, ENSG00000254182, AP001208.1, ENSG00000253669, ENSG00000253227, PVT1, AL137071.1, GLDC, LURAP1L-AS1, MSANTD3, GSN, AL513122.2, AL359636.1, AL359636.2, AL592164.2, WDR45, ENSG00000288053, SRPX2, IKBKG, LINC01778, MIR6732,
ENSG00000237352, S100A10, S100A12, ENSG00000238279, LINC02608, CAPN2, ENSG00000224436, RN7SL299P, ENSG00000289377, LINC01348, B3GALNT2, MIR3611, ENSG00000272734, ITPRIP, TACC2, PHLDA2, DENND2B, LINC02742, RCN1, LOC102723575, SLC3A2, PPP2R5B, SLC25A45, ENSG00000289883, PDE2A-AS1,
POGLUT3, GRAMD1B, AC005912.2, EMP1, AC022509.4, HDAC7, TUBA1C, ENSG00000258101, ENSG00000257649, KRT8, STAT6, DDIT3, LOC128125814, ENSG00000257725, AC089983.2, TXNRD1-AS1, WSB2, ENSG00000289204, ZNF219, TRAV13-2, SEPTIN7P1, MIDEAS, ENSG00000284959, AL136040.2, AL158800.1,
AC127522.1, RPS13P8, ISG20, RN7SL346P, AC015660.5, SSTR5, SSTR5-AS1, UBALD1, AC010333.3, ENSG00000246898, ENSG00000260851, PKD1L2, COTL1, ANKRD11, ANKRD11-AS2, VPS9D1, TUBB3, AC092143.2, CAMKK1, ALOXE3, SACK1G, LINC03146, SLFN12, AC015936.2, ENSG00000267446,
SPOP, SEPTIN9, ENSG00000267737, C1QTNF1-AS1, AC100791.1, BAIAP2, TUBB6, AC106037.3, AC027097.2, BCL2, MIDN, ENSG00000288704, ENSG00000290068, ENSG00000289543, MIR3190, MIR3191, ROCK2, AC012065.1, FOSL2, LOC105369165, RTN4, TMEM127, AC008063.2, AC006460.1, TNS1,
DNAJB2, PTPRN, MIR4439, ENSG00000274949, AL158042.1, HM13-AS1, RNU6ATAC38P, LINC01270, RIPOR3-AS1, PDXK, IGLV3-22, LOC105372988, Z82244.2, ENSG00000273272, ENSG00000289947, HRH1, ENSG00000228242, ENSG00000290044, KLHL25P1, LOC124906232, SPATA12, RNU6-488P, AC097105.1, ZBTB38, TM4SF19,
ENSG00000273331, LINC02265, CXCL8, GPAT3, EIF4E, ENSG00000243280, SH3D19, DDX60L, MIR4276, AC122719.3, LOC124900637, IL31RA, ANKRD55-AS1, TNPO1, HEXB, MCTP1, MIR583, MARCHF3, VTRNA1-2, SYNPO, LARP1, CAP2, KCTD20, PXT1, ADGRF4,
LOC128092246, LINC01564, PRIM2, CD109, CD109-AS1, IBTK, MIR587, LINC03002, TNFAIP3, ENSG00000237499, ENSG00000234147, ENSG00000289851, EZR, EZR-AS1, AL627422.2, ENSG00000226445, ENSG00000244167, CREB5, LOC100420647, EIF4EP4, ENSG00000278388, ZKSCAN1, IFRD1, LINC00513, LINC-PINT,
ENSG00000248538, CTSB, AP006248.6, RHOBTB2, CHILL1, CLU, ENSG00000289853, DNAJC5B, STAU2-AS1, LINC01111, KLF10, ENSG00000251003, SYBU, TRIB1, LY6K, PLEC, JAK2, ENSG00000289159, TMC1, ENSG00000289123, ZNF169, AL133477.3, NIBAN2, STXBP1, LINC01503,
LOC124900275, ASB9, ENSG00000289870, DNASE1L1, RAB39B, AL354956.1, CLCN6, MTHFR, DHRS3, AC254633.1, ENSG00000288927, TMIGD3, LINC02884, ENSG00000244619, S100A3, S100A4, IL6R, ENSG00000289103, CRABP2, ENSG00000228917, ENSG00000285622, LAMC1, ENSG00000235083, ENSG00000232296, ENSG00000271680,
LOC124904546, ENSG00000242147, ENSG00000277981, ENSG00000271880, AL136982.7, DNMBP, PKP3, CD151, AC051649.1, ENSG00000289919, ENSG00000255400, ENSG00000255443, CELF1, STX3, PPP1R14B, PPP1R14B-AS1, FOSL1, CLCF1, ENSG00000256514, AP003419.3, ALDH3B1, FADD, GAB2, TENM4-AS1, ENSG00000270868,
RPS20P29, SLC2A14, ENSG00000290484, SLC38A4-AS1, KRT18, HOXC10, ENSG00000251151, ENSG00000273049, ITGA5, CD63, CD63-AS1, ENSG00000278400, LOC390332, BEST3, LINC01619, AC138123.1, LINC02410, NUAK1, VHRT, RN7SKP2, ENSG00000289852, ENSG00000258537, AL163953.1, AC013451.2, ENSG00000258793,
SNORD114-28, SNORD114-27, EIF5, ENSG00000291313, GABRB3, AC013356.3, ENSG00000279235, AC087190.2, BMERB1, ENSG00000198106, ENSG00000289029, MIR1288, NR1D1, ENSG00000263798, RNA5SP448, RN7SL454P, RNU6-316P, TTC39C, DTNA, SERPINB8, LOC105372165, ENSG00000275827, GNA15-DT, DPP9, ENSG00000273654,
SCN1B, AXL, ERCC1, DMPK, AC026803.1, CCDC121, GPN1, LINC03063, LINC01913, LINC01914, EVA1A-AS, ZEB2, ZEB2-AS1, ENSG00000275372, CASP8, ENSG00000229647, ENSG00000223725, LINC00607, BFSP1, ENSG00000288555, CLDN14-AS1, ENSG00000289221, ENSG00000289445, MAFF, APOBEC3B,
TNRC6B, TMEM43, ARPP21-AS1, P4HTM, LOC124909376, PRICKLE2-AS3, ENSG00000289351, SLC35G2, B3GNT5, IGF2BP2, ENSG00000214145, AC069213.1, FAM86EP, ENSG00000253917, UGT2B7, RXFP1, PALLD, AC080188.1, AC074194.1, ENSG00000279450, OXCT1, AC008875.3, ST13P12, SNCAIP-AS3, PITX1-AS1,
VTRNA1-1, ENSG00000292256, ENSG00000219993, TFAP2A-AS2, ENSG00000225914, PTP4A1, AL135905.1, LOC128125822, LINC02541, AL355881.1, PERP, LINC02901, ENSG00000287656, AC073957.1, ENSG00000227014, AC008080.3, ENSG00000290729, FAM131B-AS2, ZYX, AC107373.3, AC022034.4, ENSG00000253395, TMEM65, RN7SL329P, LOC124900268,
ENSG00000280326, AL807757.2, AKNA, PHF19, TFE3, PBDC1, KLHL4, MIR3978, LINC02243, CAMTA1, ENSG00000237436, ENO1, ENO1-AS1, EPHA2, ENSG00000227959, SH2D5, AL663074.1, GPR3, PHACTR4, ZNF362, RNU5D-1, DYNLT4, BTBD19, ENSG00000290041, AHCYL1,
AL591742.2, S100A16, ABL2, AL513303.1, MANCR, NEBL, ENSG00000231920, ENKUR, SLC25A28, ENSG00000260475, ENSG00000289518, YPEL4, MIR6860, LOC105369558, RN7SL391P, GABARAPL1, AC007655.1, DENND5B, ERBB3, AC084018.2, ENSG00000215483, TMTC4, CCDC198, RBM25, ENSG00000258813,
AL049775.3, AL132796.2, CYFIP1, EIF3J, EIF3J-DT, ENSG00000280362, SMAD3, LINC02205, ENSG00000187812, ENSG00000291009, AC104758.2, RNU7-195P, VPS35L, ENSG00000284685, AC009093.6, CHD9NB, ENSG00000260148, CPNE2, LOC388282, ENSG00000261348, OSGIN1, ENO3, RFFL, AC087289.5, NEDD4L,
ENSG00000267082, IQCN, GDF15, VASP, TPRX2, PPP1R15A, TMEM18, ENSG00000239899, AC009236.1, CYTOR, ENSG00000284879, AC092675.1, FHL2, ENSG00000213148, CHN1, HECW2-AS1, DAW1, ENSG00000183514, MIR4756, ENSG00000226580, ABCG1, AC244250.1, MICALL1, POLR2F-AS1, TBC1D22A,
CIDEC, ANKRD28, NEK10, UCN2, ENSG00000241257, AC026341.1, TM4SF4, SIAH2, ENSG00000289005, RNU6-821P, RPL37P14, ENSG00000251685, CXCL2, ENSG00000289241, ANXA3, AC012055.1, AC026785.3, RAI14, OSMR, ENSG00000249740, SH3RF2, GRXCR2, AC008676.1, AL033381.2, LINC01011,
AL160400.1, ZSCAN31, ENSG00000289467, ENSG00000290051, GCLC, LINC02542, ENSG00000217041, ENSG00000218180, AHI1, AHI1-DT, STXBP5-AS1, TMEM184A, LINC03211, ENSG00000231170, MIR4653, LOC128031837, ENSG00000288640, MET, CREB3L2-AS1, AC105046.2, HGSNAT, DENND3-AS1, KLF4, RXRA, MIR4669,
CSF2RA, FUNDC2, AL139287.1, ENSG00000290851, LOC107984928, SFN, LOC107984948, TTC39A, ENSG00000234784, SPATA1, GNG5, GBP2, PDZK1, MCL1, ENSG00000288835, RC3H1, RC3H1-DT, ENSG00000282718, LINC00184, ZMYND11, AL133551.1, RN7SL284P, FAM24B-CUZD1, PRDM11, FAM111B,
ENSG00000289635, RN7SKP192, AP001363.2, CENATAC, RPL37AP9, AC022509.3, DENND5B-AS1, SLC38A2, SLC38A2-AS1, RAPGEF3, SLC48A1, IGFBP6, SDSL, CIT, LOC105370047, ELF1, AC004817.3, LINC02288, LOC124903417, LOC124903420, LOC105376713, LOC124900354, AL023881.1, UNKL, AC092140.1,
MT2A, ACADVL, DLG4, ENSG00000266535, ETV4, PLEKHM1, SP6, AC018521.2, AC006947.1, MYO15B, MGAT5B, SLC16A3, AP000864.1, MIR7974, ENSG00000289845, ENSG00000267685, MYADM, RNU6-951P, AC092839.2, SRXN1, PRNP, AL133396.2, LOC128706665, AL121583.1, AL359555.2,
HNF4A-AS1, EDN3, EEF1A2, MIR99AHG, ITGB2, ENSG00000253822, RARB, RN7SL418P, ALCAM, ENSG00000239455, ZBTB20, ENSG00000275348, ARL14, LINC02026, SLC2A9-AS1, RBPJ, AC097372.1, LINC02236, NIM1K, MEF2C, SLC22A4, CTNNA1, CTNNA1-AS1, VTRNA1-3, GNPDA1,
HAVCR1, AC110011.1, AC008429.3, LINC01485, ENSG00000230438, RAET1L, ENSG00000218996, AC006483.2, DDC-AS1, CYP3A5, ENSG00000243193, ENSG00000279086, ENSG00000228700, AC087269.3, RBPMS, RBPMS-AS1, AC087623.3, PCAT2, FOCAD-AS1, ENSG00000234502, AL157829.1, RNU6-800P, TMSB4X, TCEANC, LONRF3,
ELF4, KLHL21, EIF2S3P1, WASF2, RN7SL466P, ENSG00000232212, LAMB3, ENSG00000203706, NEK2, NEK2-DT, HHIPL2, PCNX2, ENSG00000251508, KIAA1217, SVIL, ITGB1-DT, RNU6ATAC11P, AC022387.2, ENSG00000279406, CACUL1, EDRF1-DT, LOC124906938, PPFIBP2, AC044839.2, LPXN,
SYTL2, MSANTD4, ENSG00000290042, LOC124902947, LINC02882, ALOX5AP, PLEKHG3, SNORD114-22, SNORD114-21, SNORD114-23, ENSG00000258404, LINC00239, SHC4, ENSG00000273721, IL16, AC012409.4, GSE1, RAP1GAP2-AS1, RAB34, AC004231.3, GPRC5C, AC064805.1, NPLOC4, MYO5B, AC090409.1,
AC015819.2, NFIC, AC026803.2, GREB1, LGALSL, ENSG00000223935, MIR4435-2HG, ENSG00000231747, ENSG00000237753, UBXN4, PKP4-AS1, AC012076.1, DSTN, ENSG00000279164, TRPC4AP, SLC9A8, AP001596.1, ENSG00000156273, LOC730668, RPL24, ENSG00000244119, LOC105374088, PLOD2, LPP, SLC49A3,
LINC02380, ENSG00000284968, LOC105377366, TRIML2, EGFLAM-AS5, ENSG00000250362, RPS13P6, MIR5197, LINC01366, LOC105377730, ENSG00000248996, PSORS1C1, BRD2, AL645941.1, MAD2L1BP, DST, RNU6-117P, LINC02532, ENSG00000237234, ENSG00000226193, SRI, TES, ENSG00000004866, ST7-OT4, ST7-AS1,
ENSG00000273596, ENSG00000275359, ENSG00000277583, ENSG00000288635, LOC105375501, ENSG00000290319, CPA4, DLC1, AC105206.1, C8orf58, C8orf44, CA13, ENSG00000258256, ENSG00000289653, MROH1, RANBP6, ENSG00000226604, PTPA, AL161785.2, ENSG00000148362, AC003685.1, HMGN1P33, AL121578.3, SNX12, CMC4,
ENSG00000288258, FOXJ3, MIR760, SLC44A3-AS1, RPS27AP6, AL450992.1, SHC1, ENSG00000289141, RO60, UCHL5, SLC45A3, ENSG00000237074, ENSG00000228437, ENSG00000236420, ANK3, AL592430.2, ZMIZ1, ENSG00000226900, CYP2R1, RIN1, GSTP1, P2RY6, AP004609.1, AC005293.1, ENSG00000229899,
RPAP3, ENSG00000257433, KRT7-AS, ENSG00000289854, RPS20P31, GOLGA3, LNX2, AL352984.1, EVL, TCF12, ENSG00000285253, TCF12-DT, AC007950.2, SMAD3-AS1, TNFRSF12A, CLDN6, ENSG00000262097, NPIPB8, PLEKHG4, AC009139.1, KRTAP2-3, ABCC3, ANKRD40, VEZF1, APOH,
SAP30BP-AS1, H3-3B, ACTG1, ENSG00000289182, TGIF1, PLPP2, FSTL3, MFSD12, AC005786.2, COQ8B, ZNF233, SBK3, RPS13P4, LBX2, LBX2-AS1, VAMP5, GPR39, HECW2, DNPEP, MIR4440, AL157413.1, RPN2, LINC01271, RCAN1, LOC124900476,
HSCB, CHEK2, ENSG00000174840, AC092418.2, AC112482.2, LEKR1, EIF4G1, TMEM156, SMIM14, SMIM14-DT, C4orf51, ARL14EPL, FNIP1, ENSG00000273217, ENSG00000279584, CD14, FGF1, LINC01847, ENSG00000289863, BICRAL, RNU6-1106P, LINC01013, ENSG00000280155, ENSG00000251802, ANLN,
MATCAP2, ENSG00000225992, LOC124901619, LAT2, AC005050.3, CAV2-DT, ENSG00000270729, DEFB135, CSGALNACT1-AS1, LOC101929470, SARAF, AC044849.1, PDCD1LG2, LOC100130801, AL135924.2, LOC613206, RN7SL30P, TIMP1, ZXDB, RERE, ENSG00000232912, LINC02596, RPS6KA1, OOSP1P1, LINC01767,
GCLM, VAV3, CHI3L2, RAB13, ENSG00000285641, IL6R-AS1, DEDD, AL078645.1, GLRX2, ENSG00000235182, AL359259.1, ENSG00000224727, AKT3, ENSG00000270811, ENSG00000234811, BAG3, LINC02739, ENSG00000255139, ENSG00000290057, KIF21A, MYL6B, LRP1, XPOT, RNU6-927P, ENSG00000186184,
NAA16, AL354811.2, ENSG00000289531, ENSG00000258711, TRIM9, KTN1, ENSG00000280396, MIR7973-1, MIR7973-2, RNU6-90P, ANXA2, AC115102.1, GSPT1, ENSG00000280265, AC135050.5, IST1, ENSG00000261227, WDR59, URAHP, MIR22, SPAG7, WRAP53, TP53, AC118755.1, ENSG00000279567,
ENSG00000262681, SPECC1, KSR1, VAT1, TEX2, RNA5SP444, UNK, MIR4738, MAFG, MILIP, ENSG00000263682, PLEKHJ1, SF3A2, MIR6789, CAPNS1, PCAT19, LOC93429, NPAS1, AC093904.1, AC099344.2, E2F6, AC062037.3, CREG2, ENSG00000234663, SNORD70B,
ABCA12, B4GALT5, ENSG00000159216, ENSG00000249590, RTL6, BX539320.1, BHLHE40, CIDECP1, CSRNP1, AC092053.2, CCDC12, EIF4E3, CADM2, ENSG00000279320, GPR87, AC080129.1, RNA5SP152, GRSF1, SCOC, ENSG00000250771, ENSG00000287226, CLCN3, ENSG00000287067, RPS25P7, CLIC1,
ENSG00000288879, AL445307.1, IGF2BP3, ENSG00000224897, TRBV12-2, REPIN1, MIR6876, ANK1, ENSG00000289514, ENSG00000213003, AC111149.2, ENSG00000253819, AC135166.1, NDRG1, AL355377.4, ATOSB, LOC101927234, PSAT1, UBQLN1, UBQLN1-AS1, TNC, TUBB4B, EXD3, NOXA1, ENSG00000289245,
PLP2, CLDN2, TNFRSF9, DDI2, LYPLA2, AL512288.1, MAST2, AC099791.3, CKS1B, MGST3, AKR1C3, RPS12P17, TYSND1, SFXN3, ENSG00000234569, KCNQ1-AS1, SLC67A1, SLC39A13, TSKU, GDPD4, ENSG00000250519, MMP10, RBM7, C11orf71, ENSG00000255663,
AP002762.3, LIMA1, RNU6-1273P, RASSF3-AS1, LTA4H, SLC7A1, UBE2L5, ENSG00000236094, ENSG00000285448, ABHD4, AC243965.2, ENSG00000214900, BDKRB1, ENSG00000259380, ENSG00000137843, GATM, AC025580.3, EFL1, ENSG00000261549, FURIN, ALDOA, AC093512.1, ZNF668, AC135050.4, ABCC11,
NFAT5, MIR1538, MIR548H3, RNA5SP442, STAT5B, NME1-NME2, NME1, SLC16A5, SLC25A19, SLC25A10, KEAP1, RAB3D, TMEM205, ENSG00000280023, MAP3K10, SERTAD1, AC010271.2, NKPD1, SOCS5, ENSG00000222005, RNU6-105P, IL1R2, MIR4435-2, PSMD14, PSMD14-DT,
ENSG00000213962, AC005540.1, COQ10B, CFLAR, ENSG00000237892, RAB17, RAB17-DT, AL359916.1, SGK2, LOC124900473, AP001053.1, CRYBB2P1, RNU6-564P, AC004832.4, AC004832.5, LOC124905119, OSBPL10, ZNF860, ARHGAP31-AS1, KLHL6-AS1, N4BP2, ENSG00000205794, CHRNA9, ARHGAP10, LOC105378998,
ADGRV1, LOC105379130, AC005355.1, LINC01470, LINC01932, ENSG00000288615, TDP2, ACOT13, MDC1, TUBB, ATP6V1FP1, FKBP5, TFEB, ENSG00000290029, RAET1E, SYNE1-AS1, VOPP1, LOC101928782, PRAG1, AF131216.5, RPS4XP10, AP001330.1, HAS2-AS1, ZNF623, LINC02843,
CTSV, RPL31P43, ECPAS, DNM1, CIZ1, NUP188, DOLK, ENSG00000214111, ZNF674-AS1, ZNF674, ENSG00000232787, XKR8, RCC1, AC114489.1, KYAT3, RBMXL1, PHTF1, ENSG00000223847, RGS2, AC092810.3, LINC02815, TRIM67, ENSG00000279029, PARD3, JMJD1C,
USP54, AC073389.1, ANKRD1, TM9SF3, KCNQ1, AC011092.3, ENSG00000290957, MIR3973, FADS3, TMEM179B, AP001160.3, RAB30, RAB30-DT, SLC36A4, FXYD2, AP001970.1, ROBO4, ENSG00000255966, CNTN1, MMP19, GLIPR1L2, ARL1, TXNRD1, SLC41A2, PSMD9,
ENSG00000256950, AC069503.4, KBTBD7, MIR4710, GABPB1, ENSG00000244879, GABPB1-IT1, ENSG00000259712, USP3, ENSG00000289704, ZNF764, CYB5B, RPH3AL, ENSG00000262294, RILP, AC015726.1, AC104564.4, SSH2, EFCAB5, BLMH, MSI2, TRIM65, AC087289.2, SPHK1, MFSD11,
SRSF2, SEC14L1, SNHG20, SCARNA16, MIR6516, LOC124904076, QTGAL, METRNL, ENSG00000267764, RNU6-567P, MYDGF, C19orf12, ENSG00000289030, CEACAM16-AS1, RSPH6A, SLC1A5, ENSG00000269706, EPS8L1, IL11, ENSG00000236008, ENSG00000235497, ENSG00000288986, AAK1, RNU4ATAC, ENSG00000265451,
QTMAN, STAT4-AS1, SNPH, SRC, ENSG00000226243, B3GALT5, AF064860.1, MED15, Z82244.1, SUN2, RNU6-454P, ENSG00000273356, TM4SF1, TM4SF1-AS1, AC061708.1, RN7SL738P, SEC31A, THAP9, THAP9-AS1, ENSG00000229204, ENSG00000188850, RNU6-524P, ENSG00000289702, ENSG00000253348, EFHC1,
ENSG00000279659, MAP7, ARFGEF3, LOC102723690, FBXO5, AL080276.2, AGPAT4, IL6, IL6-AS1, LIMK1, TFPI2, ENSG00000234695, ZNF3, RNU6-1136P, ENSG00000270966, ENSG00000253257, ENSG00000289145, RB1CC1, RNU6ATAC32P, ZNF706, SLC45A4, ENSG00000287287, RNU4-53P, URM1, CLCN4,
PRICKLE3, LOC124905237, ENSG00000228750, ENSG00000270330, AGTRAP, MFN2, AL096840.2, UBR4, LINC00339, LINC01635, ENSG00000289694, MIR4425, TENT5B, AC092265.1, MTMR9LP, ENSG00000290045, RIMKLA, PRDX1, NEXN-AS1, SLC50A1, BCAN-AS2, LOC101928264, GS1-204I12.4, ASCL5, KDM5B,
AC096642.1, GATA3, GATA3-AS1, FAM107B, ARHGAP21, ABI1, AC069547.2, ARID5B, SLC29A3, SNCG, KIF20B, AL157400.3, ENSG00000237417, JAKMIP3, DEAF1, EPS8L2, OR56B1, ENSG00000254554, LINC02547, MIR6073, ANO3, ACCS, NEAT1, RELA, RELA-DT,
ENSG00000256007, RELT, MED17, IL18, PAFAH1B2, AP001267.4, ENSG00000256540, NINJ2, WNK1, ENO2, AC073651.1, AC121338.1, VDR, AQP5-AS1, TBK1, AC135279.4, SLC35E3, PGAM1P5, RIC8B, ENSG00000257545, AC007695.1, ERP29, AC073575.2, HSPB8, IRS2,
TUBGCP3, GNPNAT1, GNPNAT1-DT, ACOT1, STON2, AL049775.2, AC021979.2, NPTN, ABHD2, AC013565.3, SNORA3C, HMOX2, AC026401.2, TNRC6A, LOC105371354, AC010538.1, CLUH, AC005696.1, EMC6, TAX1BP3, KCTD11, MFAP4, PSMD11, ENSG00000248807, KRT15,
MPP3, LOC101927557, CUEDC1, MILR1, MXRA7, CYTH1, KDSR, KDSR-DT, SERPINB7, ARID3A, ACTN4, ZNF227, BBC3, IL4I1, ATF5, NUP62, AC144450.1, RRM2, LINC02831, ENSG00000235035, CENPNP1, NMI, ENSG00000226213, LINC01960, AC009955.2,
TM4SF20, LOC124907995, ENSG00000230385, AC114812.2, EPB41L1, RN7SL672P, TPD52L2, ENSG00000290226, BTG3-AS1, ENSG00000227702, LINC01638, KIAA0930, PPARG, RBMS3-AS2, ENSG00000252409, SACM1L, ENSG00000230530, ENSG00000285685, ARL6IP5, VGLL3, ABTB1, GYG1, SERP1, SELENOT, NCEH1,
AC108667.2, AP2M1, RNF168, AC108471.3, RNU7-11P, ANKRD17, AC097658.3, ANAPC10, ABCE1, ENSG00000285713, PSME2P3, LINC02226, MIR4458HG, AC091965.1, LOC100419318, CCT5, ATPSCKMT, RNA5SP180, ENSG00000250629, PDE4D, PDE4D-AS1, AC093278.2, ANKDD1B, F2R, ENSG00000225407,
AK3P4, ENSG00000241907, IL12B, PRR7, ENSG00000246334, GCNT2P1, EDN1, RNF182, ENSG00000219314, LNC-LBCS, H4C8, ENSG00000289447, ZSCAN9, VWA7, HSD17B8, ZNF76, PIM1, BEND6, LOC124901509, ENSG00000230309, Z99289.2, PDE7B-AS1, PCMT1, SNORD93, ENSG00000233491,
CYP3A51P, TRIP6, MIR6875, AC004917.1, PNPLA8, FLNC, CALD1, STMP1, SLC4A2, RNU6-323P, LINC02984, XRCC6P4, ZNF704, LINC02855, ENSG00000253438, THEM6, LNCOC1, FOCAD, RUSC2, KLF9, GNA14-AS1, DELEC1, AL356309.2, NCS1, SH3KBP1,
DIAPH2-AS1, IRAK1, MIR718, ACOT7, PIK3CD-AS2, AL139254.3, SPOCD1, NRDC, ENSG00000248458, PTGFR, SSX2IP, ZNF326, ENSG00000228175, PLEKHO1, ECM1, SNX27, SLC39A1, MIR6737, ENSG00000290105, DCAF8, DCAF8-DT, Z99943.1, ENSG00000250762, RASAL2, ENSG00000224671,
ENSG00000226330, CD55, AL513314.2, DISP1, CAPN8, LOC102723834, DISC1-IT1, RN7SL148P, LOC124902403, NCOA4, UBE2D1, TSPAN15, PSAP, ZNF503, ZNF503-AS2, AC010997.3, ENSG00000280134, SHLD2, GLUD1, RBP4, OLMALINC, ENSG00000289301, CASP7, HSPA12A, AP006621.4,
AP2A2, SLC67A1-AS, TRIM5, SBF2, AMPD3, LOC124902629, MICAL2, SLC1A2-AS1, FJX1, RPS2P37, RPS6KA4, CDC42BPG, MIRLET7A2, VWA5A, LINC02098, PRDM10, PRDM10-DT, AC005865.2, ENSG00000291189, SSPN-AS1, ENSG00000255951, ENSG00000257531, ENSG00000257389, BAZ2A, AC078962.1,
PAWR, CLLU1, MIR7844, ENSG00000257221, ATP2A2, MYL2, RPL7AP60, AC009803.2, LINC02985, DENR, ENSG00000279650, SPART-AS1, KBTBD6, KBTBD6-DT, RNY4P9, AL160254.1, SSR1P2, LINC00460, AL162497.1, AL136298.1, SOS2, DMAC2L, LOC107984709, ACYP1, ZC2HC1C,
CCDC85C, EXD1, CHP1, CPEB1, ENSG00000259375, DNASE1, SNX29, NPIPB2, ENSG00000261045, XPO6, ENSG00000260899, TMEM265, SETD1A, AC135048.3, KAT8, LOC102723323, KIFC3, RIPOR1, CMIP, MEAK7, MIR22HG, MIR212, MIR132, MPRIP, AC104024.4,
MIEF2, ALDH3A2, EVI2B, KRTAP4-6, ITGB4, UBALD2, AC139149.1, ENSG00000266955, LDLRAD4, RAB27B, RTTN, LOC105372180, LRRC8E, AC022146.2, TPM4, BABAM1, ENSG00000269307, GATAD2A, LINC01531, ECH1, PLAUR, KCNN4, IGFL2-AS1, SSC5D, ZNF274,
EIPR1, LOC105373418, EPCAM, ACYP2, RNU6-634P, ENSG00000203363, LIMS1, RN7SL297P, RALB, LOC124907880, DYNC1I2, ENSG00000232788, NFE2L2, NBEAL1, INHA, OBSL1, ENSG00000224121, ENSG00000283451, SP140L, ANKMY1, SDCBP2, SDCBP2-AS1, ENSG00000241690, C20orf141, AL121890.5,
SNAP25, LOC124904972, PTPN1, APP, MAP3K7CL, RHBDD3, EWSR1, FBXO7, RANGAP1, ENSG00000279642, LOC102723663, AC090948.2, OSBPL10-AS1, CDHR4, ENSG00000242849, ARF4, ENSG00000272146, SLMAP, ZBED2, ENSG00000242770, BOC, LOC124909412, AC126182.3, HGD, SLC49A4,
HSPBAP1, 7SK, PLS1, KPNA4, KRT8P12, MAP3K13, STX18, STX18-AS1, ENSG00000289761, SNORA26, DANCR, LOC107986281, MIR4449, LNX1-AS2, ABCG2, NDUFC1, NAA15, IL15, FGA, RN7SKP73, ENSG00000250247, RNU6-1079P, ELOVL7, ZSWIM6, PRR16,
LINC02863, ENSG00000271361, ENSG00000288612, LINC01108, H4C3, HCG27, AL662844.4, LOC105375070, KILH, RNU6-411P, ME1, ENSG00000236347, SGK1, ENSG00000276680, AC006482.1, ENSG00000196295, AC007349.1, GLI3, PURB, AC004854.2, EGFR, YWHAG, HILPDA, HILPDA-AS1, ENSG00000273184,
CYREN, KRABD3, AGAP3, INSIG1, INSIG1-DT, FGL1, SCARA5, AF279873.3, MCM4, CSPP1, COPS5, SLEAR, ENSG00000254275, ARC, ENSG00000289411, SMARCA2, INSL4, KDM4C, LINC03041, BNC2, TUBB8P1, LINC01239, AL451137.2, APTX, ENSG00000279489,
MIR4289, AL161731.1, LCN2, AL669970.2, ARSL, PHEX, UBA1, ERRFI1, KIF1B, LRRC41, UQCRH, CC2D1B, AL513218.2, LINC01781, DDAH1, AC092807.2, AC092807.3, AL450468.2, SLC6A17, DDX20, LOC101928718, MTMR11, AL590666.1, IFI16, OR10J2P
